# positive regulation of response to cytokine stimulus

Organism: Macaca mulatta
Source: Gene Ontology annotations
Aspect: biological process
Evidence codes: IEA electronic annotation

Any process that increases the rate, frequency, or extent of a response to cytokine stimulus.

Genes annotated directly: involved in, IEA (4):
DHX9, MAVS, RIGI, WNT5A

Further genes annotated to more specific terms (41):
ADAM10, ADAM17, AXL, C1QTNF4, CASP4, CD40, CD74, CSF1, CXCR4, F6Y253, FADD, GAS6, GFI1, IKBKE, IL7, LAPTM5, LOC720054, MMP12, MMP8, NLRC5, NLRP6, PARP14, PARP9, PRKN, RBM47,
RIPK1, STING1, TBK1, TICAM2, TLR2, TLR4, TRAF2, TREM2, TRIM32, TRIM41, TRIM44, TRIM56, TRIM6, UBE2K, USP27X, ZBP1

Identifier: GO:0060760
Parent terms: is a positive regulation of response to stimulus; is a regulation of response to cytokine stimulus
Regulates: positively regulates response to cytokine
Child terms with annotated genes: positive regulation of cytokine-mediated signaling pathway (41); positive regulation of response to type II interferon (2); positive regulation of response to macrophage colony-stimulating factor (2)
